Organism: Homo sapiens
Source: GenCC gene-disease validity submissions

Genes (1):
- CLN3 (CLN3 lysosomal/endosomal transmembrane protein, battenin): definitive (autosomal recessive, Ambry Genetics); strong (autosomal recessive, Genomics England PanelApp); strong (autosomal recessive, Labcorp Genetics (formerly Invitae)) PMID:9311735 PMID:21990111; definitive (autosomal recessive, Myriad Women's Health); 2 more

Disease: neuronal ceroid lipofuscinosis 3
Identifier: MONDO:0008767
